protein homooligomerization
Macaca mulatta, Gene Ontology annotations

The process of creating protein oligomers, compounds composed of a small number, usually between three and ten, of identical component monomers. Oligomers may be formed by the polymerization of a number of monomers or the depolymerization of a large protein polymer.

Identifier: GO:0051260
Synonyms: protein homooligomer assembly; protein homooligomer biosynthesis; protein homooligomer biosynthetic process; protein homooligomer formation
Parent terms: is a protein complex oligomerization
Child terms with annotated genes: protein homotetramerization (50); protein homotrimerization (14)
Aspect: biological process
Evidence codes: IEA electronic annotation; ISS sequence or structural similarity

Genes annotated directly (1):
- NLRP3 (NLR family pyrin domain containing 3): involved in, IEA; ISS

Genes annotated directly: involved in, IEA (104):
A0A5F7ZU65, ALAD, AQP11, BASP1, BCL10, BEND3, BLM, C9, CALHM1, CARD11, CARD9, CEP57, CHMP2A, COMP, DNM1, ECT2, EHD1, EHD3, EHD4, ELAVL1, G3BP2, GLRA3, GSDMD, IKZF4, JMJD6,
KCNA1, KCNA10, KCNA2, KCNA3, KCNA4, KCNA5, KCNA6, KCNA7, KCNB1, KCNB2, KCNC1, KCNC2, KCNC3, KCNC4, KCND1, KCND2, KCND3, KCNF1, KCNG1, KCNG2, KCNG3, KCNG4, KCNRG, KCNS1, KCNS2,
KCNS3, KCNV1, KCNV2, KCTD1, KCTD10, KCTD11, KCTD12, KCTD13, KCTD14, KCTD15, KCTD16, KCTD17, KCTD18, KCTD19, KCTD2, KCTD21, KCTD3, KCTD4, KCTD5, KCTD6, KCTD7, KCTD8, KCTD9, LETM1, LOC114674464,
MICU1, MOSPD2, NACC2, NINJ1, NLRC4, NLRP1, NLRP6, OTOL1, PDCD6IP, PNPT1, POLQ, PRF1, PRND, PRNP, PXDN, PYCARD, RIPK2, RNF135, RS1, SHKBP1, SPAST, TIFA, TMEM70, TNFAIP1, TP53BP1,
TRIM72, UPB1, VSTM5, ZBTB1

Further genes annotated to more specific terms (60):
HCN1 ALDH9A1 GLS ALDH1A3 SSBP1 MLKL CTH SHMT1 VASP AQP10 ITPR3 CRTC3 CRTC1 SLC1A2 KCNN4 B2M TDO2 KCNT1 ITLN1 ALOX5AP TRPM4 MAT1A AQP2 STEAP4 KCNJ2
SHMT2 P2RX3 SIGMAR1 EVL ACACB SAMHD1 AQP4 CBR4 P2RX7 MCOLN1 HPRT1 SLC1A5 TRPM2 ICAM5 SYCP1 APIP ACACA PKD2 CLYBL THG1L TRPM7 USP16 CDADC1 CRTC2 TRPA1
SOD2 ME1 ITPR1 TK1 SCARA5 ALDH1A2 PKD2L1 APPL2 HSD17B10 GRIA3
